Compound: LICOFELONE
Species: Homo sapiens
Database: Probes & Drugs

Targets (5):
- ALOX5 (arachidonate 5-lipoxygenase): inhibitor; biochemical pActivity 6.72; cellular pActivity 6.64
- ALOX5AP (arachidonate 5-lipoxygenase activating protein): cellular pActivity 5.77
- PTGES (prostaglandin E synthase): biochemical pActivity 5.32; cellular pActivity 5.22
- PTGS1 (prostaglandin-endoperoxide synthase 1): biochemical pActivity 6.39
- PTGS2 (prostaglandin-endoperoxide synthase 2): biochemical pActivity 6.39
